Organism: Homo sapiens
Source: Enrichr library PFOCR Pathways 2023
Set type: genes read from a pathway figure of a published paper
Resource: https://pfocr.wikipathways.org/

Genes (12):
PTCH1, GLI2, KIF7, GLI1, DHH, SMAD1, SHH, SMAD4, SMO, SMAD5, IHH, GLI3

Gene list: PMC6367540 F4
Study: PMC6367540
